ATP metabolic process (GO:0046034)
Drosophila melanogaster, FlyEnrichr library GO Biological Process GeneRIF

Set type: genes linked to the term through PubMed papers that mention both

Genes (9):
- AMPKalpha (AMP-activated protein kinase alpha subunit)
- Blm (Bloom syndrome helicase)
- Hsp22 (Heat shock protein 22)
- Mdr49 (Multi drug resistance 49)
- Mdr50 (Multi drug resistance 50)
- Mdr65 (Multi drug resistance 65)
- Nrx-1 (Neurexin 1)
- pix (pixie)
- scrib (scribble)
